Organism: Homo sapiens
Source: DisGeNET, all sources
Class: Disease or Syndrome

Score below 0.1, mostly text-mined (17):
- F2 (coagulation factor II, thrombin)
- SERPINC1 (serpin family C member 1)
- HMGB1 (high mobility group box 1)
- MTHFR (methylenetetrahydrofolate reductase)
- AGER (advanced glycosylation end-product specific receptor)
- CBS (cystathionine beta-synthase)
- CEACAM5 (CEA cell adhesion molecule 5)
- COL4A1 (collagen type IV alpha 1 chain)
- F5 (coagulation factor V)
- JAK2 (Janus kinase 2)
- LPA (lipoprotein(a))
- PROS1 (protein S)
- TFPI (tissue factor pathway inhibitor)
- MUC16 (mucin 16, cell surface associated)
- FLCN (folliculin)
- C20orf181 (chromosome 20 putative open reading frame 181)
- LOC102724560 (cystathionine beta-synthase like)

Disease: Cerebral venous sinus thrombosis
UMLS: C0338573
